Organism: Schizosaccharomyces pombe
Source: Gene Ontology annotations
Aspect: biological process
Evidence codes: IMP mutant phenotype

Genes annotated directly (1):
- cat1 (plasma membrane arginine/lysine amino acid transmembrane transporter Cat1): involved in, IMP PMID:18219492

GO term: L-arginine import across plasma membrane
The directed movement of L-arginine from outside of a cell, across the plasma membrane and into the cytosol.
Identifier: GO:0097638
Synonyms: L-arginine import into cell
Parent terms: is a amino acid import across plasma membrane; is a L-arginine transmembrane transport
